# Tenocyclidine

Organism: Homo sapiens
Source: Harmonizome dataset DrugBank Drug Targets
Set type: drug
Association: protein-drug associations by manual literature curation
Measurement: association by literature curation

A tertiary amino compound that consists of cyclohexane having piperidin-1-yl and thiophen-2-yl groups attached at position 1. A dissociative anaesthetic drug with halluccinogenic and stimulant effects. Its effects are similar to those of phencyclidine (PCP, an analogue with the thienyl group replaced by phenyl), but it is rather more potent. (Chemical Entities of Biological Interest Ontology, CHEBI_64610)

Genes (7):
CHRFAM7A, GRIN2A, GRIN2B, GRIN2C, GRIN2D, GRIN3A, GRIN3B

Link: http://www.drugbank.ca/drugs/DB01520
